# H3N2 Influenza

Organism: Homo sapiens
Source: Harmonizome dataset DisGeNET Gene-Disease Associations
Set type: disease
Association: gene-disease associations curated from genetic association studies
Measurement: genetic association by data aggregation from genome-wide association and other genetic association studies

Genes (14):
- CCL28 (C-C motif chemokine ligand 28)
- DHX9 (DExH-box helicase 9)
- EGFR (epidermal growth factor receptor)
- ENAH (ENAH actin regulator)
- IVNS1ABP (influenza virus NS1A binding protein)
- KLK5 (kallikrein related peptidase 5)
- LPO (lactoperoxidase)
- NOLC1 (nucleolar and coiled-body phosphoprotein 1)
- NUCLEOLIN (nucleolin multifunctional protein)
- OSM (oncostatin M)
- PTPN11 (protein tyrosine phosphatase non-receptor type 11)
- SPINT1 (serine peptidase inhibitor, Kunitz type 1)
- ST14 (ST14 transmembrane serine protease matriptase)
- TMPRSS2 (transmembrane serine protease 2)

Link: https://www.disgenet.org/browser/0/1/0/C4727916
